Gene list: MP:0003354 astrocytosis
Species: Mus musculus
Database: Enrichr library MGI Mammalian Phenotype 2017
Set type: genes associated with a phenotype

Genes (68):
Atrn, Galc, Cntf, Mapt, Cntnap2, Hax1, Clcn7, Hsd17b4, Hprt1, Aspa, Afg3l2, Trib2, Cav1, Scarb2, Sod1, Drd2, Atp13a2, Ercc8, Zfp106, Gjc2, Htt, Hgsnat, Grn, Acp2, Slc33a1,
Plp1, Ndufs4, Tspan2, Mgrn1, Gnptab, Als2, Ercc6, Fig4, Fshr, Gba1, Abcd2, Mgat5b, Kcnq3, Zfyve26, Esr2, Aga, Vegfa, Cln6, Vac14, Pten, Scyl1, Npc1, Psap, Arsg, Ltn1,
PCDHG, Ercc2, Ppt1, Col4a1, Prnp, Nfe2l2, Arsa, Pi4k2a, Prkab1, Abcd1, Clcn3, Ntrk2, Pdcd6ip, Atxn3, Canx, Foxj1, Hfe, Atp1a3
